Organism: Rattus norvegicus
Source: Gene Ontology annotations
Aspect: biological process
Evidence codes: ISO sequence orthology

Genes annotated directly (1):
- Cst3 (cystatin C): involved in, ISO

GO term: negative regulation of elastin catabolic process
Any process that decreases the rate, frequency or extent of elastin catabolism, the chemical reactions and pathways resulting in the breakdown of elastin.
Identifier: GO:0060311
Synonyms: down-regulation of elastin catabolic process; negative regulation of elastin breakdown; negative regulation of elastin catabolism; negative regulation of elastin degradation
Parent terms: is a negative regulation of protein catabolic process; is a regulation of elastin catabolic process; is a negative regulation of glycoprotein metabolic process
Regulates: negatively regulates elastin catabolic process
